GO term: negative regulation of dopamine receptor signaling pathway
Species: Sus scrofa
Database: Gene Ontology annotations
Description: Any process that stops, prevents, or reduces the frequency, rate or extent of dopamine receptor protein signaling pathway activity. A dopamine receptor signaling pathway is the series of molecular signals generated as a consequence of a dopamine receptor binding to one of its physiological ligands.
Identifier: GO:0060160
Synonyms: negative regulation of dopamine receptor signalling pathway
Parent terms: is a negative regulation of G protein-coupled receptor signaling pathway; is a regulation of dopamine receptor signaling pathway
Regulates: negatively regulates G protein-coupled dopamine receptor signaling pathway
Aspect: biological process
Evidence codes: IEA electronic annotation

Genes annotated directly (1):
- PRKCA (protein kinase C alpha): involved in, IEA
